Organism: Homo sapiens
Source: Enrichr library BioPlex 2017
Set type: proteins that physically interact with the named protein or belong to its complex
Resource: http://bioplex.hms.harvard.edu/

Genes (10):
CISD2, DNAJC18, RPL23, C2CD2L, LTAP1, ACVR2A, ABCB9, TYW1, ATF6, PCDHA10

Gene list: PCDHAC1
